# oxygen metabolic process

Organism: Dictyostelium discoideum
Source: Gene Ontology annotations
Aspect: biological process
Evidence codes: IMP mutant phenotype

The chemical reactions and pathways involving diatomic oxygen (O2).

Genes annotated directly (1):
- phyA (prolyl 4-hydroxylase): involved in, IMP PMID:17699611

Identifier: GO:0072592
Synonyms: diatomic oxygen metabolic process; oxygen metabolism
Parent terms: is a metabolic process
